NONHSAG041645
Homo sapiens, miEAA, NPInter precursor

microRNAs (5):
hsa-mir-222, hsa-mir-30c-1, hsa-mir-411, hsa-mir-421, hsa-mir-451a
